# megacolon

Organism: Mus musculus (genes given as human orthologs)
Source: Harmonizome dataset MPO Gene-Phenotype Associations
Set type: phenotype
Association: gene-phenotype associations from phenotyping studies of knockout mice
Measurement: association by various assays depending on phenotype

A colonic disease that is characterized by an abnormal dilation of the colon. (Human Disease Ontology, DOID_11372)

Genes (15):
AEBP2, ANP32B, ARAF, DACT1, EDN3, EDNRB, GDNF, GNAI2, IHH, KIF26A, RET, SALL4, SLC9A3, SOX10, TLX2

Link: http://www.informatics.jax.org/searches/Phat.cgi?id=MP:0002731
